# Proliferating progenitor cell, Intestine

Organism: Homo sapiens
Source: CellMarker 2.0
Tissue: Intestine
Condition: normal

Marker genes (1):
- PCNA (proliferating cell nuclear antigen): experiment (PMID 34535662)

Cell Ontology: CL:0011026
Papers: A CRISPR/Cas9 genetically engineered organoid biobank reveals essential host factors for coronaviruses. Nature communications 2021 (PMID 34535662)
